Compound: PD089329
Species: Homo sapiens
Database: Probes & Drugs

Targets (6):
- DRD1 (dopamine receptor D1): biochemical pActivity 5.12
- DRD2 (dopamine receptor D2): biochemical pActivity 5.54; cellular pActivity 5.63
- DRD3 (dopamine receptor D3): cellular pActivity 5.72
- DRD4 (dopamine receptor D4): cellular pActivity 8.54
- HTR1A (5-hydroxytryptamine receptor 1A): biochemical pActivity 6.42
- HTR2A (5-hydroxytryptamine receptor 2A): biochemical pActivity 6.04
